Organism: Homo sapiens
Source: Enrichr library Jensen COMPARTMENTS
Set type: proteins located in a subcellular compartment
Resource: http://compartments.jensenlab.org/

Genes (64):
BMP2 FOXF1 SERPINE1 CHRD IL6 FST MAP3K1 NKX6-2 ACVR1 GSC TGFBR1 NKX6-1 GDF3 BMP6 SOX17 HAMP GREM1 ACVR1C TFF1 GPRASP1 HAS2 FGF10 FGF4 SMAD5 FGF8
CRIPTO LMX1B BMPR1A INS HAVCR1 LIMK2 HJV TBXT GNRH1 FSTL3 ACVR2B PAEP FGF2 SMAD2 POTEF SMAD4 WNT1 JUN ACVR1B GDF1 NOG TGFB2 BMP7 GDF9 SHH
INHBB TNFAIP6 RHOA GDF11 INHBA BMP4 PAX4 ACVR2A DLK1 MSTN TGFB1 GNRHR MAPK8 SMAD3

Gene set: Activin B complex
